Sumo1 (small ubiquitin-like modifier 1)
Mus musculus, ChIP-Atlas target genes

Method: ChIP-seq peaks within 1 kb of the transcription start site, averaged over public experiments; at most 1,000 genes are listed

Genes ranked by mean peak score (1000):
Exd1, Chp1, Spop, Micu2, Stag3, Gpc2, Zbtb21, Csnk1d, Zfp280d, Zcwpw1, Eif5a2, Ube2i, Hdac2, Med4, Xkr6, Zranb2, Mepce, Rnase4, Ang, Ccdc107, Atg101, Anapc11, Alyref, Aip, Cops7a,
Dnajc11, Xtbd1, Rps29, Rsad1, Mllt1, Xpnpep3, St13, Rbbp5, Zcchc4, Ncbp3, Kdm3b, Itprip, Ptma, Dtwd2, Sh3glb1, Trim41, Ttc32, Kmt2a, Hspa9, Gga1, Inpp5f, Adprs, Uqcc2, Mga, Nipsnap2,
Rab8a, Dhx40, Tmem185b, Ptprs, Rnf216, Meiosin, Snrpd1, Sh3gl1, Cmc1, Ptpdc1, Ube2b, Nap1l5, Tinf2, Nup85, Sfswap, Zdhhc6, Vti1a, Neto2, Polr1has, Polr1h, E2f6, Ndufs7, Cc2d1a, Brme1, Trim44,
Kbtbd7, Rbm46, Brd7, Fbxo33, Zfp438, Stx16, Psmd1, Kdm3a, Pdap1, Bud31, Def8, Ube2q1, Nme1, C330018D20Rik, Rps14, Tasor, Sphk2, Rpl18, Mpp7, Kbtbd6, Jrk, Sdf4, B3galt6, Lrrc59, Ciart,
Zfp518a, Stx4a, Acp6, Klf14, Ndufb5, Mrpl47, Tia1, Eif2s1, Atp6v1d, Cmss1, Lrr1, Plagl1, Polg, A430005L14Rik, Aars2, Ddx18, Pole3, 4933430I17Rik, Fam133b, Slc9a1, Tab1, Rassf8, Dhx8, Polr2j, Rwdd1,
Nudt15, Cdk5rap2, Ccdc110, Agfg1, Commd1, Serf1, Gas2, Fancf, Supt7l, Slc4a1ap, Rps17, Mfsd1, Slc35b1, Retreg2, Cnppd1, Tdrkh, Hexa, Hdgf, Rpl5, Pfdn4, B3glct, Rbsn, Ythdf2, Ankrd46, Ilf2,
Ift46, Supv3l1, Heatr6, Pde8a, Atp5mg, Hspe1, Hspd1, Alkbh3, Mettl25, Ccdc59, Nnat, Eif1ad, Banf1, Ndufaf4, Piezo1, Taf9, Rad17, Ak6, Trim80, Mapkapk5, Knl1, Nle1, Srrd, Hps4, Nr3c1,
Eif3g, Rad51ap1, Ferry3, Pogk, Pes1, Upf2, Smim12, Nek4, Wwox, Uhrf2, Sox30, Cstf1, Aurka, Hps5, Gtf2h1, Rapgef1, Arhgef1, Slc39a13, Rsl24d1, Tjp2, Mkrn3, Vps4a, Btbd9, Tnfaip3, Brpf1,
Tssk6, Ndufa13, Rexo4, Vps36, Mterf1a, Pcbp2, Vps16, Pced1a, Dennd6b, Zfp142, Bcs1l, Nomo1, Zmym6, Ogfod2, Sh3bgrl2, Ezh2, Ino80, Dnajb3, Dazl, Pnpla6, Gorab, Wdr41, Map10, Tsnax, Magohb,
Stam2, Cdiptos, Cdipt, Phf14, Sart3, Iscu, Exosc5, Bckdha, Lacc1, Ccdc122, Tbck, Cep120, Aimp1, Hif1an, Wdr70, Coxfa4, Cenpu, Usf1, Mrps33, Psmg2, Cep76, Pemt, Obi1, Mynn, Polq,
Zbtb40, Smc1b, Peg3, Tyw5, Maip1, Rpl26, Psmd3, Rps3a1, Zfp105, Fkbp6, Cct4, Lasp1, Asb6, Smap1, Prpsap1, Pusl1, Acap3, Pfn4, Eef1akmt2, Rps7, Mvk, Mmab, Top6bl, Klhl18, Kif9,
Tmem260, Atxn7l3b, Sgce, Peg10, Kdm1a, Psmd6, Mtmr6, Ccnt1, Ndufb3, Hycc2, Plekhg2, Ndufb7, Ttc5, Mettl26, Eif2s3x, Scyl3, Parp12, Cenps, Ufm1, Rnf113a2, Pradc1, Cct7, Proser1, Nhlrc3, Hadhb,
Hadha, Uchl5, Ro60, Ddx17, Cox7a2l, Ccdc158, Lta4h, Atf7ip, Tpgs2, AW554918, Dync2i2, Med31, 4930563E22Rik, Crem, Hyal2, Xrn1, Phf20, Cnot10, Yars1, S100pbp, Rpl27, Ddx39b, Polr3a, Got2, Klhl22,
Smarcd1, Fnta, Elob, Rpl36, Nkiras2, Mpzl3, Cmc2, Cenpn, Cetn3, Cipc, Agbl5, Clasp1, Rnf214, Pcsk7, Ap5s1, Exosc10, Ap1g1, 2410002F23Rik, Ercc1, Pigo, Rbm17, Mrps2, Exosc8, Alg5, Wdr75,
Braf, Gar1, Get1, Rint1, Slc33a1, Dynlt2a2, Dynlt2a3, Tesmin, Sh2b1, Cdc20, Lipe, Eif2b5, Man2b2, Mettl18, BC055324, Pex7, Prmt5, Kptn, Snx5, Mgme1, Letmd1, Taok3, Gtf2ird2, Ankrd13c, Rpl21,
Gosr1, Zfp964, Gpcpd1, Dhrs13, Mterf1b, Gins3, Psmb7, Sec61b, Alg2, Phf7, Bap1, Rpp14, Htd2, Med20, Gm20517, Bysl, Morc2a, Prdm2, Dgkh, Klhdc10, Trrap, Pyurf, Tcte3, Zpbp, Plekhg4,
Mtmr10, Zrsr2-ps1, Zkscan8, Cox16, Pdxp, Ermardl1, Mrpl23, Fus, Fmnl3, Cep41, Vps29, Rad9b, R3hcc1, Stpg2, Mmadhc, Ermardl2, Ndrg3, Zbtb44, U2surp, Secisbp2, Palb2, Dctn5, Polr1g, Galnt11, Zcwpw2,
Azi2, Mtx3, Polr2c, Mff, Med6, Fam3c, Rnf130, Btbd8, Snx18, Zfp398, Saal1, Atp9a, Focad, Tox4, Rab2b, Rpl11, Deaf1, Ube3d, Csnk2a2, Adsl, Ptbp3, Tchp, Hlcs, Meaf6, Synm,
C2cd5, Nucks1, Tmem80, Fzd3, Usp29, Usp10, Pbx3, Parp2, Tram1, Fer, Ostc, Dnajc7, Rabl6, Cul2, Birc6, Hjurp, A730008H23Rik, Rab11a, Cops8, Chd1l, Rubcn, Zfp623, Mrpl48, Wrap53, Trp53,
Chchd2, Rpe, Tasor2, Nexmif, Rybp, Tmem131, Ints7, Dtl, Ints1, Morc3, Slx4ip, Mkks, Gtf2f2, Rrp1, Bcl7b, Suds3, Parp11, Ccdc166, Ankrd37, Mtres1, Stk31, Slc39a9, Erh, Dnajc16, Blcap,
Med23, Mettl1, Eef1akmt3, Smim8, Prpf18, Pou2f1, Nsun3, Cnnm2, Setd1a, Tex12, Tfdp1, Sspn, Cox7a2, Rnf115, Polr3c, Myo5a, Septin2, Hdlbp, Arl14ep, Trp53rkb, Ark2n, Clptm1l, Uhmk1, Tmem258, Fen1,
Hspa4l, Rnls, Dgat2, Cpsf1, Kdm8, Tjp1, Zfp661, Fut8, Asb8, Fyco1, Tex261, Adgrl1, Tprkb, Smim10l1, Nat8f1, Eid1, Rpl32, Snf8, Fyttd1, Mnt, Rpl9, Lias, Zfp560, Mrps5, Ttc17,
Prmt3, Ddx20, Syt7, Pik3r3, B9d1, Casp7, Exoc2, Fmc1, Mrps28, Tmem250, Gm4925, Arl1, Smarcc2, Ptcd1, Cpsf4, Lipo3, Ddhd2, Polr3f, Dzank1, Csk, Nol7, Atp6v1h, Zfp507, Cnep1r1, Dnajc27,
Top1mt, Gucy2g, Ppm1a, Pabpc4, Uqcrh, Lrrc41, Mis18bp1, Nsfl1c, Impact, Ciao3, Asb7, Ddx19a, Kifc5b, Arhgap11a, Podxl2, Letm2, Mrto4, Emc1, Bglap3, Ercc6l2, Frg1, Rgcc, Mesp2, Auh, Cited2,
Clcn4, Trmo, Zfp422, Rnps1, Vps72, Ocel1, Dpp8, Ctnna3, Opa1, Lsm11, Gne, Rpl12, Lrsam1, Sfi1, Trappc2b, Rap2a, Oasl1, Zfp868, Polr3e, Rabggta, Pet117, Kat14, Rpl22, Ice1, Garin5a,
Emc10, Ylpm1, Clns1a, Bcap29, Man1a2, Gm13285, Atp5mj, Mrpl12, Rpl7l1, Hrob, Kif1b, Vps28, Terf2, Terf1, Capn10, Frg2f1, Foxj3, Ube2z, Smc3, Mdh1b, Fastkd2, Tomm22, Telo2, Tnpo3, Pramel12,
Dedd, Ppm1l, Gm13290, Gm13289, Kctd9, Cdca2, Sptlc1, Tmem176b, Tmem176a, Rbm45, Ppig, Spata22, Ddx4, Timm22, Psmf1, Slc36a1, Rheb, Cog2, Saysd1, Ciz1, Pts, Wdr36, Cux2, Acad9, Dffb,
Cep104, Endov, Tdrd1, Ndufa10, Ssrp1, Mrpl11, Lrif1, Cep164, Zbtb34, Pus7l, Irak4, Pgap6, Sdk1, Psme3, Dnaaf10, Pno1, Nob1, Eftud2, Dnaaf19, Lyrm9, Nme6, Mrps10, Rbm25, Mccc1, Hormad1,
Erdr1x, Tmed3, Nudt9, Tomt, Lsg1, Pde12, Gpbp1, Zfp882, Nudcd3, Cuedc2, Galnt10, Rps27a, Clhc1, Rala, Axin2, Ccne2, Gfm1, Armc8, Rrm1, Mrpl21, Ighmbp2, Nt5c, Foxo6, Borcs7, Usp30,
Rpf1, Hdhd2, Harbi1, Atg13, Rnf157, Prepl, Camkmt, Cog7, Ilkap, Lipo2, Atg4c, Vps37d, Bcl6, Cpeb1, E030030I06Rik, Mfn2, Adrm1, Tfip11, Ephb3, Tmem17, Rnf212b, Thg1l, Ssu72, Rbm48, Pex1,
Fntb, Cstf2t, Pnpla1, Zfyve16, Map7d1, Foxd2, Vdac2, Rufy2, Clptm1, Ndufs1, Eef1b2, Rcc1, Snrpe, Rhot1, Pus3, Ddx25, Mrpl58, Ccng2, Snx19, Pfdn5, Cyp21a1, Triap1, Gatc, Tex2, Dnm1,
Srd5a1, Nsun2, Psmb5, Ndufab1, Pom121, Mtg1, Apba1, Smarce1, Mrpl27, Eme1, Colgalt1, Champ1, Miso1, Stk38l, Haspin, Sumo3, Pef1, Zmiz1, Tbcb, Polr2i, Smc2, Usp38, Rrbp1, Ppp1r37, Tbpl1,
Nudt5, Cdc123, Zbtb2, Cep135, Tsn, Mki67, Oxsm, Ngly1, Clcn7, Sephs1, Myl6, Arl8b, Col1a1, Erlin2, Chd8, Tfap4, Hmg20b, Ssbp2, Rnf44, Ppid, Ints10, Api5, Ipo13, Cfap299, Higd1a,
Gm5617, Trpc4ap, Cwf19l1, Wdr46, Pfdn6, Esco1, Hemk2, Shcbp1, Wars2, Tamm41, Rrs1, Rps20, Scaf11, Ptpru, Trim59, Psma1, Snrnp200, Mrpl44, 1810024B03Rik, Tpra1, Dusp12, Kras, Gtf3c4, Ddx31, Igf2r,
Suclg1, Zfp334, Tbc1d9b, Sfmbt1, Ift56, Zfp433, Gm32687, Dcp1b, Tpgs1, Rnf14, Mrpl3, Sugct, Mplkip, Zranb1, Slc35e2, Ermard, Lsr, Fam187b, Txnl4b, Dhx38, Rps6, Trappc10, Zfp511, Tubgcp2, Man1b1,
Susd1, Rps12, Kifc1, Ppif, Timm10, Lrpprc, Kctd18, Ago1, Tmem106c, Zdbf2, Coro1c, Atp5mc2, H3c15, H3c14, Atp9b, Fnip2, Cdadc1, Haus4, Asmt, Exo1, Zfp768, Cacna2d1, Bub1, Rae1, Dph6,
Ccdc90b, Thoc1, Rcan1, Crebl2, 6820408C15Rik, Tcp11l2, Eps15, Usp47, Pmpcb, Zfp786, Myef2, Wdr38, Nup205, Pbk, Atxn7l1, 1700003F12Rik, Crbn, Chmp6, Fancl, Crls1, Smarcad1, Ate1, Vars1, D17H6S56E-5, Gorasp2,
Prpf40b, Jarid2, Septin11, Bmp2k, Cpeb4, Bfsp1, Poc1a, Odc1, Dars2, Dtd2, Rpl29, Sf3b3, Cog4, Ints15, Bola3, Kmt5b, Cops4, Nufip1, Mios, Josd2, Gpalpp1, Smarca5, Nfyc, Ddx59, Nup214,
Mical3, Ubfd1, Ears2, Pyroxd1, Fut2b, Ccdc85c, Ahi1, Commd7, Hsph1, Rdh14, Slc60a2b, Dnajc19, Hmgxb4, Stx17, Gm13288, Ddx46, Vps18, Pggt1b, Mtln, Tm9sf1, 4931414P19Rik, Hsf5, Gan, Fdxacb1, Cfap68,
Foxj2, Gosr2, Sem1, Srp9, Srp19, Ddx43, Arpc3, Ercc2, Zfp672, Ddx49, Cope, Aloxe3, Sacm1l, Rab12, Lsm5, Ubqln1, Rcbtb2, Atxn7l2, Nckap1, Mien1, Tmbim4, Rap1gds1, Polr3h, Atl3, Yae1d1
